# NR1H3 (nuclear receptor subfamily 1 group H member 3)

Organism: Homo sapiens
Source: ChEA3 tissue library, circulatory
Content: genes co-expressed with the factor in samples of this tissue

Co-expressed genes (300):
DPEP2, WAS, S100A3, VMO1, CHCHD6, RP3-477M7.6, PTPN18, RPP21, ZP3, RAMACL, NFKBID, TM4SF19-DYNLT2B, UBB, TM4SF19, MROH6, NMB, NDUFB4P11, EAF2, SNX10, DHRS12, TPPP3, RILP, ELOB, LPAR2, MED30,
EEPD1, IGFLR1, TZMP1, FCMR, HEXIM1, GALM, IL2RA, PLA2G7, HSBP1L1, FTLP1, ZNHIT1P1, ADAMDEC1, HINT2, MRPL53, DLX5, FTL, CLEC2B, TNF, PMEL, KRT17, CDH16, RPS7P3, SPP1, COX14, MRPL36,
ELOCP21, CCL18, TRAPPC6A, NDUFAF6, RP11-361A23.2, MRPL14, AURKC, CD300LF, MKNK1, EIF4A3, HIGD1B, BIN2P1, COA3, CD83, MAP3K8, LIPT2, C1orf162, AGAP4, CAMTA1, SLC39A4, PPCS, THEMIS, CD72, CBX4, SLC4A10,
MTCO2P2, TRAV6, HLA-DRB7, HMGB1P21, HSPA1A, DEDD2, RP11-758G22.1, PIK3IP1, GCHFR, MRPL55, DENND2D, CCDC12, CD5L, RP11-251G23.2, RP11-134E15.2, RP11-368J21.3, RP11-686D22.10, CA2, ARRDC2, DPYS, IL6R, DNPH1, LYSMD4, DHRS1, HSPE1P1,
RP11-416L21.2, CHKA, NDUFA2, FAIM, APOE, CCL3L1, MREG, FTLP2, ARC, TXNP3, FUOM, KRTAP3-2, POLG2, MTCP1, MTCYBP4, C11orf21, SLC31A2, MRPL27, DNAI7, CD80, RP11-294J22.5, UNCX, AC109638.1, NCF2, HES5,
HCAR3, SH3GL1P1, NFKBIA, G0S2, USE1, OSER1, WDR91, TSGA10, ZFAND2B, EBI3, MS4A4A, ELOVL7, ROMO1, GADD45B, ZNF177, ATP5PF, RP11-471J7.1, LCP2, CD27, LY86, TNNI2, LAT, LAGE3, ZNF815P, MRPS36P1,
SNAPC5, KCNA3, ECH1, KMO, FAHD2CP, CLEC4M, DPH1, ABHD3, IFT43, MMP12, MTLN, FAM177A1P1, DHDH, RP11-849H4.2, AIFM2, KCNAB2, MTND6P12, HES1, CLLU1-AS1, SMKR1, HHLA2, LAMTOR4, GPANK1, SMIM26, PTRHD1,
BLVRB, CYB5A, SNRPGP14, RP11-353N4.5, UNK, MT1M, TRAJ13, NGDN, SNX20, HEY1, EIF4EBP3, GUCY2D, WTAP, BACC1, NDUFB10, MDP1, SMIM11B, SLAMF7, FTLP5, ATP6V1F, APOBR, TTC32, APOC1, BIRC3, MRPL40,
ANAPC11, OSM, ZNF706, RP11-692N5.2, RP4-756H11.5, ANKRD49, SELE, RP11-572P18.1, CSF2, CALML4, IL36G, KLHL14, HSPE1P3, STX8, FCER1G, SERF1B, PSME2, CCL3L3, NCF4, C15orf61, SQOR, VNN1, CD300LB, RP3-369A17.6, SERF2,
SHLD1, RIBC1, TRBV20-1, HS3ST2, RP4-758J24.4, YJEFN3, POLR2I, CREG1, STX16-NPEPL1, FOLR2, CD28, BTLA, UPF3B, TMEM26, CCDC152, CSTB, HSPA1L, TMIGD3, PHPT1, MT1F, KLF10, ISCA1P1, RP11-817O13.1, MPC2, TXN,
CHCHD2P4, RPL21P12, EMBP1, SDR39U1, EGR4, LY9, TMEM176A, RPP25L, AMZ2P1, VPS29, CTD-2410N18.5, ATPAF2, FTLP3, REXO1L6P, CCS, LST1, FTLP8, GNLY, IL2RG, ACOT8, MOGAT1, DNAI2, FYB1, CLDN23, AC005363.9,
NACA3P, COX17, DNAJB1, KCNAB3, PTPRO, RBP5, NDUFA5P5, ZNF394, IAH1, RP3-486I3.4, TMEM160, IGSF6, BANP, DDX59, CTD-3148I10.9, PEX39, RPL5P34, RP4-765C7.2, CARD19, KRTCAP2, CAGE1, CTC-554D6.1, SERGEF, CIAO2B, RP11-213G2.1
